Organism: Macaca mulatta
Source: Gene Ontology annotations
Aspect: molecular function
Evidence codes: IBA biological aspect of ancestor; IEA electronic annotation

Genes annotated directly (3):
- AKTIP (AKT interacting protein): enables, IBA
- F7EBI3: enables, IBA
- UBE2N: enables, IEA; IBA | contributes to, IEA

Genes annotated directly: enables, IEA (9):
UBE2W, UBE2F, UBE2K, UBE2D2, TAF1, UBE2Q2, UBE2D4, UBE2J2, UBE2Q1

Genes annotated directly: enables, IBA; IEA (14):
A0A1D5QFY2, A0A5F8A332, F6S052, UBE2A, UBE2E2, UBE2E3, UBE2J1, UBE2L5, UBE2L6, UBE2O, UBE2QL1, UBE2S, UBE2U, UBE2Z

Genes annotated directly: enables, IEA; IBA (13):
CDC34, UBE2E1, UBE2B, UBE2R2, UBE2D1, UBE2G2, UBE2G1, UBE2L3, UBE2T, UBE2D3, BIRC6, UBE2C, UBE2H

GO term: ubiquitin conjugating enzyme activity
Isoenergetic transfer of ubiquitin from one protein to another via the reaction X-ubiquitin + Y = Y-ubiquitin + X, where both the X-ubiquitin and Y-ubiquitin linkages are thioester bonds between the C-terminal glycine of ubiquitin and a sulfhydryl side group of a cysteine residue.
Identifier: GO:0061631
Parent terms: is a ubiquitin-protein transferase activity; is a ubiquitin-like protein conjugating enzyme activity
